# CTC-425O23.2

Organism: Homo sapiens
Source: miEAA, NPInter mature

microRNAs (16):
hsa-miR-5688 hsa-miR-1306-3p hsa-miR-365a-3p hsa-miR-3139 hsa-miR-708-3p hsa-miR-330-3p hsa-miR-495-3p hsa-miR-331-3p hsa-miR-335-3p hsa-miR-4458 hsa-miR-665 hsa-miR-193b-3p hsa-miR-28-3p hsa-miR-532-3p hsa-miR-760 hsa-miR-365b-3p
